bile duct adenoma
Xenopus tropicalis, Alliance of Genome Resources disease annotations

A biliary tract benign neoplasm that results in a small firm white nodule with multiple bile ducts that are located in a fibrous stroma.

Identifier: DOID:5381
Synonyms: Bile Duct Adenomas; cholangioadenoma; Cholangioma; Cholangiomas
Parent terms: is a adenoma; is a Bile Duct Neoplasms
Evidence codes: IEA electronic annotation

Associated genes (1):
- braf (B-Raf proto-oncogene, serine/threonine kinase): implicated via orthology, IEA based on BRAF (Hsa), Braf (Rno)
